RP4-781K5.7
Homo sapiens, miEAA, NPInter mature

microRNAs (4):
- hsa-miR-28-3p
- hsa-miR-3139
- hsa-miR-3167
- hsa-miR-708-3p
